Organism: Homo sapiens
Source: SMPDB, Enrichment Map gene sets

Genes (24):
- GARS1 (glycyl-tRNA synthetase 1)
- SARDH (sarcosine dehydrogenase)
- GLYCTK (glycerate kinase)
- MAOA (monoamine oxidase A)
- DLD (dihydrolipoamide dehydrogenase)
- PSAT1 (phosphoserine aminotransferase 1)
- SRR (serine racemase)
- AMT (aminomethyltransferase)
- SARS1 (seryl-tRNA synthetase 1)
- PHGDH (phosphoglycerate dehydrogenase)
- GNMT (glycine N-methyltransferase)
- GLDC (glycine decarboxylase)
- CTH (cystathionine gamma-lyase)
- SHMT1 (serine hydroxymethyltransferase 1)
- AGXT (alanine--glyoxylate aminotransferase)
- GATM (glycine amidinotransferase)
- ALAS1 (5'-aminolevulinate synthase 1)
- SHMT2 (serine hydroxymethyltransferase 2)
- GAMT (guanidinoacetate N-methyltransferase)
- DMGDH (dimethylglycine dehydrogenase)
- SDS (serine dehydratase)
- ALDH2 (aldehyde dehydrogenase 2 family member)
- GCAT (glycine C-acetyltransferase)
- PSPH (phosphoserine phosphatase)

Pathway: Hyperglycinemia, Non-Ketotic
Identifier: SMP0000485
